GO term: nuclear export signal receptor activity
Species: Macaca mulatta
Database: Gene Ontology annotations
Description: Combining with a nuclear export signal (NES) on a cargo to be transported, to mediate transport of a the cargo through the nuclear pore, from the nuclear lumen to the cytoplasm. The cargo can be either a RNA or a protein.
Identifier: GO:0005049
Synonyms: NES receptor
Parent terms: is a nucleocytoplasmic carrier activity
Aspect: molecular function
Evidence codes: IBA biological aspect of ancestor; IEA electronic annotation

Genes annotated directly (3):
- XPO1 (exportin 1): enables, IEA; IBA
- XPO7 (exportin 7): enables, IEA; IBA
- TNPO3 (transportin 3): enables, IBA

Genes annotated directly: enables, IEA (5):
- NUP214 (nucleoporin 214)
- CALR (calreticulin)
- FGF17 (fibroblast growth factor 17)
- XPO6 (exportin 6)
- EIF4ENIF1 (eukaryotic translation initiation factor 4E nuclear import factor 1)

Genes annotated directly: enables, IBA; IEA (4):
NUP42, RANBP17, XPO4, XPO5
